Curated gene-disease associations, Comparative Toxicogenomics Database
Organism: Homo sapiens

NEVUS COMEDONICUS: NEK9 (OMIM 617025)
NF1 Microdeletion Syndrome: RNF135 (PMID 17632510)
NOG-Related-Symphalangism Spectrum Disorder: NOG (OMIM 184460, 186570)
NONARTERITIC ANTERIOR ISCHEMIC OPTIC NEUROPATHY, SUSCEPTIBILITY TO: GP1BA (OMIM 258660)
NOONAN SYNDROME 10: LZTR1 (OMIM 616564)
NOONAN SYNDROME 7: BRAF (OMIM 613706)
NOONAN SYNDROME 8: RIT1 (OMIM 615355)
NOONAN SYNDROME 9: SOS2 (OMIM 616559)
NOONAN SYNDROME-LIKE DISORDER WITH LOOSE ANAGEN HAIR 1: SHOC2 (OMIM 607721)
NOONAN SYNDROME-LIKE DISORDER WITH OR WITHOUT JUVENILE MYELOMONOCYTIC LEUKEMIA: CBL (OMIM 613563)
NYSTAGMUS 6, CONGENITAL, X-LINKED: GPR143 (OMIM 300814)
Naegeli syndrome: KRT14 (PMID 16960809)
Nail Diseases: LAMA3 (PMID 12915477); TINF2 (PMID 18252230)
Nail-Patella Syndrome: LMX1B (PMID 19147669, 20199424)
Nance-Horan syndrome: NHS (OMIM 302350)
Nanophthalmos 1: MYRF (OMIM 600165)
Nanophthalmos 2: MFRP (OMIM 609549)
Narcolepsy 1: HCRT (OMIM 161400)
Nasal Obstruction: NPY (PMID 9288221)
Nasal Polyps: ALOX15 (PMID 30643255); KITLG (PMID 15813808)
Native American myopathy: STAC3 (OMIM 255995)
Navajo neurohepatopathy: MPV17 (OMIM 256810)
Naxos disease: JUP (OMIM 601214)
Neisseriaceae Infections: C8A (PMID 9759902); C8B (PMID 8098723); CFD (PMID 11457876)
Nemaline Myopathy 2: NEB (OMIM 256030)
Nemaline Myopathy 7: CFL2 (OMIM 610687)
Nemaline myopathy 1: TPM3 (OMIM 609284)
Nemaline myopathy 4: TPM2 (OMIM 609285)
Nemaline myopathy 5: TNNT1 (OMIM 605355)
Nemaline myopathy 6: KBTBD13 (OMIM 609273)
Neonatal-onset citrullinemia type 2: SLC25A13 (OMIM 605814)
Neoplasm Regression, Spontaneous: TGFB1 (PMID 11594583); TNFSF8 (PMID 11594583)
Neoplasm Seeding: CDH1 (PMID 27224422)
Neoplasm, Residual: CSF2 (PMID 14654953); IL2 (PMID 14654953)
Neoplasms, Bone Tissue: GRM1 (PMID 24658000)
Neoplasms, Glandular and Epithelial: AS3MT (PMID 21447609); LATS1 (PMID 21447609)
Neoplasms, Hormone-Dependent: AKR1C1 (PMID 25304492); AKR1C2 (PMID 25304492); AKR1C3 (PMID 25304492)
Neoplasms, Mesothelial: MSLN (PMID 20371980, 21984916)
Neoplasms, Radiation-Induced: CD274 (PMID 28736328); CEBPA (PMID 21346772)
Neoplasms, Squamous Cell: BRCA2 (PMID 24880342); CHEK2 (PMID 24880342); TP63 (PMID 23271742)
